Organism: Homo sapiens
Source: miEAA, GO Annotations indirect mature

microRNAs (219):
hsa-miR-361-3p, hsa-miR-106b-5p, hsa-miR-342-3p, hsa-miR-371a-5p, hsa-miR-7-5p, hsa-miR-134-3p, hsa-miR-4726-3p, hsa-miR-210-3p, hsa-miR-329-5p, hsa-miR-6840-3p, hsa-let-7a-3p, hsa-miR-497-5p, hsa-miR-29b-1-5p, hsa-miR-548ba, hsa-miR-4451, hsa-miR-4709-3p, hsa-miR-186-5p, hsa-miR-374a-5p, hsa-miR-2276-5p, hsa-miR-6801-3p, hsa-miR-4310, hsa-miR-4796-3p, hsa-miR-5689, hsa-miR-519d-3p, hsa-miR-4756-5p,
hsa-miR-7113-5p, hsa-miR-194-5p, hsa-miR-548ah-5p, hsa-miR-20b-5p, hsa-miR-6754-5p, hsa-miR-15b-5p, hsa-miR-4464, hsa-miR-24-3p, hsa-miR-16-5p, hsa-miR-199a-5p, hsa-miR-6860, hsa-miR-196a-5p, hsa-miR-192-5p, hsa-miR-6892-3p, hsa-miR-195-5p, hsa-miR-297, hsa-miR-4699-3p, hsa-miR-6831-5p, hsa-miR-5692b, hsa-miR-6733-5p, hsa-miR-1285-3p, hsa-miR-4739, hsa-miR-6888-3p, hsa-miR-6756-3p, hsa-miR-583,
hsa-miR-4526, hsa-miR-384, hsa-miR-1277-5p, hsa-miR-203a-3p, hsa-miR-548ai, hsa-miR-3609, hsa-miR-6764-5p, hsa-miR-552-5p, hsa-miR-6516-5p, hsa-miR-567, hsa-miR-574-5p, hsa-miR-4270, hsa-miR-3120-5p, hsa-miR-6872-3p, hsa-miR-548ag, hsa-miR-3927-3p, hsa-miR-4712-5p, hsa-let-7c-5p, hsa-miR-6800-5p, hsa-miR-577, hsa-miR-548e-3p, hsa-miR-548aj-5p, hsa-miR-6783-5p, hsa-miR-6881-3p, hsa-miR-6749-3p,
hsa-miR-3153, hsa-miR-15a-5p, hsa-miR-200c-3p, hsa-miR-1276, hsa-miR-4659a-3p, hsa-miR-570-5p, hsa-miR-518c-3p, hsa-miR-5571-5p, hsa-miR-197-3p, hsa-miR-10b-5p, hsa-miR-1321, hsa-miR-548f-3p, hsa-miR-424-5p, hsa-miR-4778-3p, hsa-miR-3660, hsa-miR-518f-3p, hsa-let-7b-3p, hsa-miR-190a-3p, hsa-miR-2054, hsa-miR-369-3p, hsa-miR-1304-5p, hsa-miR-5087, hsa-miR-1468-3p, hsa-miR-6810-3p, hsa-miR-518b,
hsa-miR-3680-3p, hsa-miR-126-3p, hsa-miR-6501-3p, hsa-miR-561-3p, hsa-let-7a-5p, hsa-miR-2277-3p, hsa-miR-448, hsa-miR-4313, hsa-miR-548g-5p, hsa-miR-541-5p, hsa-miR-1200, hsa-miR-6792-3p, hsa-miR-7156-3p, hsa-miR-5011-5p, hsa-miR-20a-5p, hsa-miR-107, hsa-miR-6809-5p, hsa-miR-5047, hsa-miR-103a-2-5p, hsa-miR-612, hsa-miR-101-3p, hsa-miR-6134, hsa-miR-6802-5p, hsa-miR-4441, hsa-miR-6815-3p,
hsa-miR-4438, hsa-miR-371b-5p, hsa-miR-23b-3p, hsa-miR-548aw, hsa-miR-576-5p, hsa-miR-153-3p, hsa-miR-378g, hsa-miR-548ar-3p, hsa-miR-5692c, hsa-miR-4326, hsa-miR-4724-5p, hsa-miR-7157-5p, hsa-miR-603, hsa-miR-3127-3p, hsa-miR-135b-5p, hsa-miR-4469, hsa-miR-4659b-3p, hsa-miR-4266, hsa-miR-504-5p, hsa-miR-196b-5p, hsa-miR-4479, hsa-miR-5586-5p, hsa-miR-6867-5p, hsa-miR-765, hsa-miR-548az-3p,
hsa-miR-1236-3p, hsa-miR-335-5p, hsa-miR-4761-5p, hsa-miR-5582-3p, hsa-miR-5189-5p, hsa-miR-122-5p, hsa-miR-518d-3p, hsa-miR-6780a-3p, hsa-miR-4282, hsa-miR-374b-5p, hsa-miR-6509-5p, hsa-miR-548f-5p, hsa-miR-6838-5p, hsa-miR-511-3p, hsa-miR-4486, hsa-miR-4695-5p, hsa-miR-372-5p, hsa-miR-4263, hsa-miR-98-3p, hsa-miR-1915-3p, hsa-miR-545-5p, hsa-miR-3685, hsa-miR-7114-5p, hsa-miR-381-3p, hsa-miR-877-3p,
hsa-miR-4748, hsa-miR-378a-5p, hsa-miR-548a-3p, hsa-miR-221-3p, hsa-miR-4779, hsa-miR-526b-3p, hsa-miR-8485, hsa-miR-373-5p, hsa-miR-7106-5p, hsa-miR-10a-5p, hsa-miR-3187-5p, hsa-miR-518a-3p, hsa-miR-7854-3p, hsa-miR-17-5p, hsa-miR-4799-5p, hsa-miR-4311, hsa-miR-6739-5p, hsa-miR-300, hsa-miR-215-5p, hsa-miR-6720-5p, hsa-miR-26b-5p, hsa-miR-93-5p, hsa-miR-770-5p, hsa-miR-103a-3p, hsa-miR-3121-3p,
hsa-miR-3943, hsa-miR-302c-5p, hsa-miR-642a-5p, hsa-miR-1301-3p, hsa-miR-616-5p, hsa-miR-141-3p, hsa-miR-6512-3p, hsa-miR-3194-5p, hsa-miR-106a-5p, hsa-miR-2278, hsa-miR-6875-3p, hsa-miR-4666a-3p, hsa-miR-548x-5p, hsa-miR-140-3p, hsa-miR-4691-5p, hsa-miR-6858-3p, hsa-miR-944, hsa-let-7f-1-3p, hsa-miR-182-5p

microRNA set: positive regulation of activin receptor signaling pathway (GO:0032927)
